# protein tyrosine/serine/threonine phosphatase activity

Organism: Candida dubliniensis CD36
Source: Gene Ontology annotations
Aspect: molecular function
Evidence codes: IEA electronic annotation

Catalysis of the reactions: protein serine + H2O = protein serine + phosphate; protein threonine phosphate + H2O = protein threonine + phosphate; and protein tyrosine phosphate + H2O = protein tyrosine + phosphate.

Genes annotated directly: enables, IEA (5):
CD36_04390, CDC14, PPS1, TEP1, YVH1

Identifier: GO:0008138
Parent terms: is a phosphoprotein phosphatase activity
